# Bjornstad syndrome

Organism: Danio rerio
Source: Alliance of Genome Resources disease annotations
Evidence codes: IEA electronic annotation

A syndrome that is characterized by early onset of hearing loss and hair loss due to pili torti, has material basis in homozygous or compound heterozygous mutation in the BCS1L gene on chromosome 2q35.

Associated genes (1):
- bcs1l (BCS1 ubiquinol-cytochrome c reductase complex chaperone): implicated via orthology, IEA based on BCS1 (Sce), BCS1L (Hsa)

Identifier: DOID:0050677
Synonyms: BJS; deafness and pili torti, Bjornstad type; deafness-pili torti-hypogonadism syndrome; pili torti and nerve deafness; pili torti-deafness syndrome; pili torti-sensorineural hearing loss
Parent terms: is a autosomal recessive disease; is a sensorineural hearing loss; is a syndrome; is a hair disease; is a mitochondrial metabolism disease
